regulation of endocytic recycling
Xenopus tropicalis, Gene Ontology annotations

Any process that modulates the frequency, rate or extent of endocytic recycling.

Identifier: GO:2001135
Parent terms: is a regulation of intracellular transport; is a regulation of vesicle-mediated transport
Regulates: regulates endocytic recycling
Child terms with annotated genes: regulation of endosome to plasma membrane protein transport (1); negative regulation of endocytic recycling (2)
Aspect: biological process
Evidence codes: IBA biological aspect of ancestor

Genes annotated directly (1):
- inpp5f (inositol polyphosphate-5-phosphatase F): involved in, IBA

Further genes annotated to more specific terms (3):
arhgap1, arhgap8, gripap1
